Organism: Arabidopsis thaliana
Source: Gene Ontology annotations
Aspect: molecular function
Evidence codes: IBA biological aspect of ancestor; IDA direct assay; IEA electronic annotation

Genes annotated directly (4):
- KEA1 (K+ efflux antiporter 1): enables, IDA (occurs in chloroplast inner membrane) PMID:33111995
- KEA2 (K+ efflux antiporter 2): enables, IDA (occurs in chloroplast inner membrane) PMID:33111995
- PUMP1 (plant uncoupling mitochondrial protein 1): enables, IBA
- UCP2 (uncoupling protein 2): enables, IBA

Genes annotated directly: enables, IEA (23):
AT2G07741, AT2G16510, AT2G19680, AT2G25610, AT4G26210, AT4G29480, AT4G32530, AtMg00040, ATP4, ATP6-1, atp6-2, atp9, atpF, atpH, atpI, ATPQ, AVA-P1, AVA-P2, AVA-P4, cemA, DET3, PDE334, VHA-C3

Further genes annotated to more specific terms (156):
AHA10, AT1G10800, AT1G16700, AT1G29020, AT1G32710, AT1G51650, AT1G53210, AT1G79010, AT2G07687, AT2G07689, AT2G07695, At2g07695, AT2G07698, AT2G07727, AT2G07751, AT2G07785, AT2G07786, AT2G18480, AT2G20780, AT2G34020, AT2G34030, AT3G07480, AT3G19940, AT3G27240, AT3G28710,
AT3G28715, AT3G42050, AT3G58730, AT4G00895, AT4G02580, AT4G02620, AT4G11730, AT4G26710, AT4G28060, AT4G31040, AT5G08670, AT5G08680, AT5G08690, AT5G11770, AT5G13430, AT5G13440, AT5G40810, AT5G47030, AT5G55290, AT5G57815, atp1, ATP3, ATP5, atpA, atpB,
ATPC1, ATPC2, ATPD, atpE, AVP1, CAX1, CAX2, CAX3, CAX4, CAX5, CAX6, CI51, CLC-A, CLC-B, cox1, cox2, COX3, COX6B, EMB1467, FRO1, GTR1, GTR2, HA1, HA11, HA2,
HA3, HA4, HA5, HA6, HA7, HA8, HA9, INT1, INT2, INT3, INT4, KEA3, KEA4, KEA5, KEA6, MSS1, MT-CYB, MTACP-1, mtACP2, MTP11, nad4, nad4L, nad6, nad7, NAD9,
ND1, ND2, ND5, ndhB, ndhC, ndhD, ndhF, ndhG, ndhI, ndhJ, ndhK, NHX1, NHX2, NHX3, NHX4, NHX5, NHX6, NHX8, NRT1.5, PGLCT, PMT1, PMT2, PMT5, PMT6, SOS1,
STP4, SUC1, SUC2, SUC5, SUC6, SUC7, SUC8, SUC9, SUT2, SUT4, TT12, TUF, UPS1, UPS2, UPS3, UPS4, UPS5, VAB1, VAB2, VAB3, VAG2, VATG3, VHA-A, VHA-A1, VHA-A2,
VHA-A3, VHA-E2, VHA-E3, VHP2;2, VMA10, VP2

GO term: proton transmembrane transporter activity
Enables the transfer of a proton from one side of a membrane to the other.
Identifier: GO:0015078
Synonyms: hydrogen ion transmembrane transporter activity; proton transporter activity
Parent terms: is a monoatomic cation transmembrane transporter activity
Child terms with annotated genes: cytochrome-c oxidase activity (10); quinol-cytochrome-c reductase activity (6); NADH dehydrogenase (ubiquinone) activity (30); P-type proton-exporting transporter activity (12); diphosphate hydrolysis-driven proton transmembrane transporter activity (5); proton channel activity (29); solute:proton symporter activity (32); proton-transporting ATPase activity, rotational mechanism (29); metal cation:proton antiporter activity (28); polyspecific organic cation:proton antiporter activity (1)
